Gene set: PMC9975284-mmc4.xlsx-Terms With Genes S1 Top up-Symbol
Species: Homo sapiens
Database: Enrichr library Rummagene signatures
Study: PMC9975284
Set type: gene sets mined from supplementary tables of open-access papers
Resource: https://rummagene.com/

Labelled up (199):
GTF2A1, CASP2, PALB2, HPS4, SLC7A6, XYLB, ZNF728, CDCA7, PRKAR2A, SUFU, SYNJ1, PAN3, GEN1, CBLL1, BICRAL, CDHR1, PPP4R2, PLEKHA8, SCAF4, CAMKMT, SERINC5, HSF1, SATB2, RNF38, TOP1MT,
USP25, HSPH1, OSTM1, CYB5R5, FLVCR1, EBAG9, MSH5, FNBP1L, FAM161A, ZNF800, UTP4, BRCA1, RPIA, TARBP1, RHEB, CPNE7, TUBGCP3, STRBP, QRSL1, HSP90AB3P, LTV1, MYB, CBLL2, MTHFD1, SLC4A1AP,
HSP90AB1, RUMY3, ZNF880, NUFIP1, SLC25A27, MKLN1, LARP4B, AIFM3, PAK2, GIT1, TMEM192, MTPAP, RFT1, ATG3, PTBP3, BRCA2, ZXDA, ZBTB24, CHAMP1, ZNF732, PLEKHA8P1, GPATCH11, VAPB, PPARA, ZNF726,
DCAF12, ZNF718, BACE1, CEP68, ATAT1, IFT74, WASHC5, NHEJ1, ZNF595, BCL7A, GPSM2, PRR14, SOAT1, KCNRG, CHCHD3, SMC6, API5, URB1, WAC, SEC63, RAB11FIP2, XPO4, RUMY1, RNF214, LNX2,
ATP6V1C1, DNAJC2, OSBPL11, ATIC, PUS7, IFRD1, SHTN1, SLC29A1, SLC25A15, TARDBP, PSMG1, SNX32, FANCF, PMS2, ATP11A, ZNF90, SRPK1, RUMY4, ZNF117, FANCC, LSM14B, PHYH, SS18L1, PRKD3, STAU1,
NSMAF, ZNF490, EPCAM, ZNF716, SPATA13, CLPB, COX20, CSE1L, DCLRE1B, RBL1, CLSPN, E2F3, UPF3A, STK38, KCNQ4, ZXDB, CDC73, TAF2, WEE1, RTN4IP1, LRPPRC, ALG3, AK9, MTIF2, XPO5,
IPMK, KCNJ14, ZDHHC9, SKA3, NCAPH, RNPS1, ZBTB9, DCAF1, TCFL5, GRPR, NOL8, VPS35, CD24, ZC3H6, CUL4A, ANKRD28, TRIM24, HSPA1L, STAM, PIK3CB, ZNF708, EIF2AK1, CDC123, CHD7, PUM2,
RAD51B, NEK3, TRAPPC9, RUMY2, PRDM2, ATP6V1C2, PHC3, FERMT1, PLAA, WBP4, FN3K, CCSER2, SLC9A8, PSMD12, TENT4B, LRP12, HOOK1, ZNF398, CDK8, CFAP263, DIAPH2, PDCD6IP, UBP1, DHTKD1
